# SIRT6 Signaling in Aging

Organism: Homo sapiens
Source: Enrichr library Elsevier Pathway Collection
Set type: genes taking part in a curated pathway
Resource: http://www.transgene.ru/disease-pathways/

Genes (20):
NFKB1 RELA SHC1 POLB REL MDM2 TP53 CDKN2A HIF1A RBBP8 PARP1 XRCC6 GADD45B SLC2A1 SIRT6 RELB CDK1 NFKB2 LMNA WRN
